# BCLAF1 (BCL2 associated transcription factor 1) (part 2 of 3)

Organism: Homo sapiens
Source: TFLink, small- and large-scale evidence

Targets, continued:
BBOF1, SGK3, PLEKHG1, TYW2, SMU1, CTSZ, LOXL2, IFIH1, THBD, RAB21, JAML, DHX36, IRF3, ATOX1, JOSD2, ANGPTL6, MYDGF, PHF20, SPATA6L, KLC1, SLC25A36, HNRNPUL2, FSIP1, SACK1E, MIB1,
DCAF1, ZKSCAN3, RBM45, FKBP4, HIBCH, CFAP126, SETDB2, PHTF1, USP13, FANCC, CYTH1, SUCLG2, RELCH, COX6B1, PURA, FRMD6, COPG2, YTHDF2, YAF2, TRAJ28, KCND1, ENTR1, BMI1, ATP9B, SLX9,
MTPN, TDP2, PLEKHG4, SLC25A44, DAXX, GFM1, PRPF31, PIK3CB, TCF4, KREMEN1, TOR1AIP2, ETV4, NPHP4, ZNF654, MEF2A, RRS1, C16orf46, HIC1, G6PD, WTAP, MAGEF1, CD33, NDUFB10, PARL, ASTL,
CUEDC1, CCDC50, VPS13D, LIPN, NHLRC2, ZNF888, DROSHA, ZNF773, TRIM4, ARGLU1, RNF216, RAP2C, VEZF1, DDX39A, PDCD7, FGD2, RPL22, FOXJ3, GTF2H1, ARL5A, MYO5A, TCERG1, RRP15, TXN, NXPH3,
TIMM44, RHBDF2, SDR42E1, GP6, NDUFB1, FLRT3, BMS1, TRIR, THSD8, CLPX, ZNF132, SFT2D2, POLR1A, ADAM10, GALNT5, TRAJ48, TSC1, YARS1, SLC25A11, ZNF398, RIC8B, HBEGF, CA13, PGM1, EIF2B1,
IPO9, TM2D3, AHCTF1, USF2, SNX3, RNF170, NUP62, HSF1, TROAP, BCL10, ARFIP1, COG2, EEIG2, TAOK2, ZMYM5, HERPUD1, PDE4D, STT3B, ANXA6, RFC2, ZNF234, DNAI3, TMEM140, RASAL2, STARD9,
SAMD9, GPBAR1, NFKBIZ, ERCC1, TFRC, GRB2, MAF1, TIMM17A, WDR1, RHOBTB3, ALG2, RIOK1, RGS3, PER3, DPCD, PRSS27, LCMT2, TAOK1, SEPTIN6, COCH, FAR1, OTUD5, TAF8, CCDC137, ASAP2,
MICOS10, FKBP15, SREBF2, FES, CBR4, HSD17B1, STX10, RABGGTA, MKI67, ZNF106, CCNI, TBCD, RPL3L, SRPK2, CD24, PUM1, CENPS-CORT, KCNH1, C15orf61, SH3BP1, OXSM, ARL6IP4, FIS1, FOSL2, CIAO3,
NUCLEOLIN, NDUFB9, QRICH1, TNC, MANSC1, REPS1, AKIP1, THAP6, SH2B3, QSOX1, CAT, INTS3, DMAP1, MEX3D, STARD7, GCG, FASN, CALM1, PUS10, KIF5B, RARA, RLF, PRKAR2A, MRPS11, KCTD19,
ZFP30, TSPAN17, MEIS1, ASF1A, TERB1, SENP3, FGL2, MED21, ACADSB, SLC25A19, FCRLA, TMEM258, HIPK1, SKI, PA2G4, PLPBP, ZNF184, SELENOW, MNDA, DNAJC3, BTG1, AGA, CHMP5, LRIG3, THAP1,
UBD, SEMA3D, SIRT3, DHX33, TNFRSF6B, RAB20, EED, IWS1, MRPL40, CHML, ZNF251, DYNLL1, ADAP1, GALNT6, ARG2, TMEM14B, XRN1, CRTAP, GALE, CCDC148, VSTM2L, ZNF576, TLCD2, ANKLE1, ZCCHC17,
LRRC27, TUFM, SIK2, DOLK, SMIM10, PRKAR2B, TMEM263, CERS5, SMPD3, USP6NL, NHLRC3, RGL2, NES, RSU1, PPP6R1, NGLY1, GBF1, ICA1L, ZBTB43, GREM2, ZNF418, CNIH1, GTF2A1, EIF1, WRAP53,
ZNHIT3, FKBP1B, ELMOD2, HAUS1, CLNK, VPS4A, CPAP, ACTR6, NAIF1, KATNBL1, KNOP1, CEMIP, LSP1, PREP, LRRC45, PIPOX, PTGIR, ZMYND19, ZBTB40, ZBTB2, PPIG, NRBP2, ZNF570, LASP1, POLE2,
KBTBD8, SERBP1, PARD6A, RAD23A, TMEM177, KATNB1, CGAS, TOE1, WAS, CA11, PMS1, RNF168, ALG10B, CD27, ZNF460, COPS9, ATG4C, NDUFB8, INSIG1, SLC8A2, ZNF771, DAP3, GLE1, CD86, TMEM167A,
PSMB3, PIGQ, LURAP1L, TRIM61, SLC29A1, PSMD10, HNRNPUL2-BSCL2, LILRB4, ZSCAN22, CENATAC, COMMD9, IFT52, HSP90AB1, PSEN1, GDAP2, RPS16, ZDHHC5, WDR48, CHCHD7, TBC1D15, PIK3C2A, NAA16, DVL2, MFAP3, CYSLTR1,
FICD, BZW1, MYO16, PIERCE2, USP33, ACYP2, HYOU1, SLC2A3, FAF1, FLT1, ARK2N, ZDHHC9, NECAB2, GTF3C3, BTG2, PORCN, CCDC57, TMEM117, PDCD6, TRMT10B, POP7, INCA1, GBA2, KNL1, SMURF1,
PCDH9, LGALS1, CNTD1, MLLT11, DHCR7, ZNF121, MTFR2, ZNF527, SH3PXD2B, OAS3, MACROD1, NCKAP1L, MPRIP, PPP1R18, ACO2, POLR1B, AMFR, TTLL12, TUBGCP6, CCDC127, SPAST, RBL1, STOML1, TFDP2, MRM1,
VWDE, DCAF4, ZNF878, UQCRC2, CLP1, ATMIN, STARD10, NUDT1, CEP43, JPT2, TXN2, COA6, ALKBH5, FRAT2, TTC9B, ARRDC4, ALDH1B1, CALCB, NUDT15, DCLRE1C, SMARCAL1, CISD3, LRRC57, FREY1, EPB41L5,
HLA-DQA1, ZNF189, GABARAP, RAP1B, MYO9A, NFAT5, INO80C, RHEX, PPP3CB, POLR3E, PRRT1, MEGF9, VPS33B, SUOX, FOXO4, ZFAND2B, GID8, SP2, RPS11, PES1, ZC3H12C, HCFC1, SENP1, CEBPD, MPC1,
PPP1R12C, ESCO1, IMPDH1, SLC38A2, PDXDC1, NCAPH, RNGTT, PPIL3, CD37, WDR62, ELL3, SNAP23, CDK5RAP1, SH3GLB1, PSMC4, BOD1L1, ARHGAP1, PLPP5, FA2H, LRRC63, MRRF, ISG20L2, PRKAB2, CCN1, MCM3AP,
CCNG1, KIN, UBR2, SREBF1, GPR65, NIBAN3, ZNF490, UBE2C, EPHB3, HTRA2, RAB8A, ORMDL2, LOC730098, CEBPG, TMA16, CASP9, TTC38, UGGT1, VPS37C, CPSF7, CD14, COQ6, BMP6, GRPEL2, PPP1R7,
CKS1B, LARP7, SYN1, TRAJ29, INO80B, ALKBH8, ERP27, SLC39A11, B4GALT1, GLIS2, ASB16, SCLY, POGK, MED27, GALK2, TXNDC12, HSBP1, CDC37, FANCA, ERCC6L2, DNAH2, RNF213, VTI1B, EEIG1, ZC3HC1,
PEA15, QTMAN, GK, TMEM63A, USP40, LBH, KLHL5, AIRIM, SS18L1, GALNT18, ETV6, DYNLT2, NSUN3, TNFRSF4, ADGRV1, MPI, RRP12, FAM216A, DBT, ZNF404, NFE2L3, SLC35A3, IGHJ4, SLF1, BPHL,
HES7, SPTY2D1, SPRING, LONP2, DDX59, PHKB, ARL8B, NSMCE3, SNAPC2, FBXL17, CHKA, TYW1, MAML2, DAAM1, TMEM161A, GIGYF2, SPRY1, SMARCA4, HPS6, NUFIP1, ABRACL, ELOVL5, TBK1, ATP2A1, TSSK3,
CNGA4, S100Z, GPHN, RPL24, PYGO2, NR4A3, ZNF625, YY1, ISLR2, CCDC28A-AS1, NDUFV1, POLL, CCM2, MND1, LPCAT3, COX7C, DHRS11, DSTYK, EVI2B, ZNF41, GRK5, FKBP3, SMKR1, TMEM67, SMARCC2,
SYNRG, ZNF300, PSMB4, SF1, TSPAN3, GAL3ST1, ABHD13, LTB4R, CCT6B, ARHGAP21, PROKR1, NEDD8, NAA25, SLC9B1, PSMD7, TOR1AIP1, ACTR3C, PFDN4, PEMT, RASSF4, NDE1, IRF7, RAB11FIP1, IL16, SPATA33,
UPF2, ACOT8, LMNA, ABHD17B, DNMT1, CASTOR3P, H2AC25, TRAJ6, POLR2J, MGAT4B, IFI16, PRDM10, FOXO3, ATAT1, NOAZFP, ARID3B, LRP4, LHFPL2, ATRIP, G6PC3, MRPS14, C9, PHF6, EP300, PPA2,
DLX4, EPS8L2, POGLUT3, ZNF593, BICRA, ATP5MC3, USP25, RNF181, PRKAR1A, AGMAT, NDUFA13, DENND1A, TRIB2, SETX, SUMF2, PIAS1, PBRM1, NSD3, SH2D3A, GOLGA8A, E2F6, GPR108, LSM6, AICDA, NRIP1,
CGGBP1, PTPRCAP, CCNH, ALKBH4, BRK1, MICALL2, ATAD3A, CCSER1, SPINT2, GALNT11, SACK1G, ZFP91, THBS1, GPATCH11, AAGAB, RO60, ADRA2B, NUP205, EFNA5, GDPD5, ASPH, MLST8, CTDSPL2, SCRIB, TMEM222,
PCDHGB1, SWT1, ERP29, GAS2L3, FAM194C, CCNE1, ITSN2, MUC17, THOC5, IGHJ6, PCNX4, SPMIP4, PLAGL2, TRAJ30, ZNF17, RAB5B, APOBEC3C, GNE, PLPP6, ANKH, RFESD, NRAS, C2CD2L, HNRNPU, PTCD3,
IKZF2, LTBP1, AMZ2, STRAP, RELB, TEAD2, MKNK1, CDC20, MZB1, RPP21, TUBA1B, FUT4, RCL1, BCAT1, CSNK1A1, MROH8, IPPK, DDX6, SNRNP40, USP15, KCTD5, TM9SF3, NGFR, DYNLT3, BCKDHA,
CPOX, ECE2, HPX, ESD, BAIAP2, PTCD1, HGS, CRAMP1, TAF7, ZNF281, PNLDC1, ALG5, EXOC4, PIGL, SF3B6, CFAP97, RABL6, SDHAF1, TRIP6, GTPBP3, IL23A, CEP97, SF3A1, GANC, PPT2,
IRF2BPL, ANKRD40, ELOC, CDKN2AIP, KCTD16, HSPH1, RTN2, MTHFD1L, PTPN6, PSMB8, TM4SF19, TIMM17B, CAST, CRLF2, CSNK2A1, THNSL1, DOK2, YIPF4, ARMH3, TCP11L2, RDX, MYB, ZFYVE9, GADD45A, CUL2,
NBN, MAN1B1, C19orf12, UNC50, SDHC, KCTD2, CCDC152, NCOA7, HSPA1B, POLR3G, APC2, RWDD2A, ZNF316, GFOD1, OTUB1, ACBD3, GPN3, PRKAG2, DUT, GIMAP8, ANKRD37, DNAJB9, C2orf42, SLC39A8, KAT5,
PTPN9, RPS9, PABPC4, RPS25, OSCAR, OGDHL, RPRD1B, SHOC2, RNF149, PIM2, PEX39, FIG4, MLX, SIDT1, WSB1, TMEM50B, CEPT1, ZMIZ2, GFOD2, YWHAQ, UMODL1, TOR3A, MBD6, GNB1L, ASXL1,
KGD4, ALDH1A1, COQ10A, ARL6IP1, OPN5, ATP6V0B, EMILIN2, EMC1, GNB4, GCLM, NAA60, NAT14, SLC27A5, CDC42SE1, RBM41, CD74, BCLAF1, CPNE9, MAFG, ZNF627, SNAP29, TLCD3A, ZNF599, SMC3, ETV7,
DDN, EFHD2, CHRNG, AXDND1, NDUFB6, FLT3, SLC25A32, LY6E, SH2B2, DBP, DUSP4, RCOR2, USP28, POFUT2, R3HCC1L, MSH3, RER1, RABEPK, WASF1, DRAM2, FEM1B, AREL1, GNAI3, SKA2, KLC2,
TP53RK, NAB1, MBTD1, SPRED3, YIF1A, TONSL, EXOSC5, VARS2, NEU1, SEPHS1, CBR1, P2RX5, PGS1, CTIF, TBC1D10C, SPATA12, ZNRF1, STPG2, PUSL1, RNF121, EAF2, INTS1, RTN3, RFTN1, SUPT7L,
MMP25, SH3BP5L, NAT10, TGOLN2, MARCHF6, PDRG1, CTBS, FAM171A2, CEP104, AUNIP, CREB1, RBKS, COL4A3, SNAI3, NDUFS4, ZNF423, TMEM167B, HAUS3, HAVCR2, TSHR, TRIM69, POLR3K, CREG1, RRAS, ARL15,
MUTYH, CLECL1, CCT6A, KPNB1, RFX7, NADK2, TAF6, MICOS13, WNT7B, WDR89, TRAPPC6A, SYP, TTPAL, AMER1, DNAJC7, ZNF613, ITGB6, FAIM, RNF113A, PSMC1, SLC25A53, ZNF521, ANKS3, CEP70, YTHDC1,
PRP4K, DEK, ABCB9, C11orf24, MNX1, DECR1, STAG3, MADD, ADAP2, GUCD1, GAREM1, C19orf73, TPCN2, VMA22, HAUS2, ERI1, TBX6, CDCA7L, RMI1, DCDC2, PARP6, HM13, BCCIP, SUGCT, ATE1,
TNFRSF19, IQCB1, ZBED3, RHOC, IGKV4-1, ATP1B1, TET1, CYB561D2, APOE, TTI1, STYXL1, NIPA2, NSD2, BTG3, MAP7, JMJD8, TNPO1, CD69, NUSAP1, MYSM1, DLEU1, ARPC4, CACHD1, FHOD3, GPR18,
WDR91, SLBP, GNPDA1, RTN4RL1, PANK2, MICOS10-NBL1, FCGRT, TWF2, ABCB7, TST, ZNF396, EFCAB6, MAP1LC3B2, ZNF440, SLC2A13, PPARGC1B, SLC35D2, APTX, TNKS, ZNF793, ARHGAP44, AMH, RPAP2, ZMYND15, MRPL43,
ZNF500, COPS6, IL7R, DRAM1, MTDH, ICE1, ZNF511-PRAP1, TSTD1, CREBBP, NXF1, C12orf43, GPBP1L1, PFKFB3, ANKRD6, RMP64, CBY2, NOPCHAP1, MAN1A2, SGTA, MXD3, ATAD3C, ARMH1, ADK, EFR3B, RWDD3,
DUSP22, VCPKMT, COQ8B, SDR39U1, NTRK2, MCM2, POLRMT, KIF21A, FXR2, LARS1, CRK, MON2, TMEM200A, MISFA, ZNF697, BMP2K, RALBP1, NCKAP5L, INPP4A, CAMK1D, IFI27L1, MAP3K5, PALS1, RAD50, DTNB,
C8orf88, ATRX, DDIT3, SPAG4, ERF, KLHDC10, SLK, IGHD3-10, BET1, SDHAF2, FKBP7, SHROOM1, PCGF6, SAXO1, MRPS5, SNX20, PRKDC, UFC1, CCDC43, NCK1, GPR180, POLR2I, DHRS13, SEPTIN1, CDON,
GRPR, HSP90AA1, H2BC12, IGHV1-24, DNAI7, HES4, TMEM25, ZNF256, ZNF263, SLC6A20, GLIPR1, AFDN, PLAC1, DDX24, CRELD1, CLIC1, DHX40, GPR34, MMP11, CDCA8, NOL10, ZNF808, TSACC, TMEM163, PASK,
DPY19L4, GLMP, PPHLN1, IGF1, FCHO2, PEX26, SLC66A2, KCNJ11, PTCRA, B4GALT4, ODR4, IFT81, ACAD11, TYMP, TAF11, MZF1, SMYD4, CPSF3, DCTD, NTAQ1, PHETA2, MAF, GFM2, ZBTB22, SLC35A5,
GMPR2, HAUS5, ITPR2, HELZ2, LEF1, ABCC1, SART1, SSBP2, NUP214, TRAJ53, MGAT2, ZBED11, BUB1, MMAA, CALR3, PHF21A, CCNB1IP1, HMBS, MAST3, CC2D1B, TMEM115, TBC1D2B, LYSMD1, TRAF1, BRD7,
APLN, FBXO33, GNB1, ZFYVE16, BAG3, SLC35E2A, LYRM7, EPHX3, CDIP1, MAP1LC3B, KRI1, BANF1, RTEL1-TNFRSF6B, TFF1, APAF1, CASP3, IVL, UQCC5, CDKN1A, PRXL2B, IL2RA, RCBTB2, NAPB, SGPP2, CFAP68,
NR4A2, MRPL15, MRPS18B, RPA2, NSUN7, MRPL19, USF3, GNG3, SCAMP3, MYH9, CLOCK, CLTC, ORMDL1, NUP85, PRMT6, LRAT, SYT14, RNF208, ATL3, LTC4S, KLF14, STK32B, EPC1, PSMA3, WDR5B,
PDK3, NMB, MDM4, KCTD14, PLK3, TBL1X, TAF1B, HELZ, LSR, PLAAT4, UFSP2, RPL29, GPATCH2L, HDIP1, SNX15, PSME3IP1, CD38, NT5C, GCN1, SHARPIN, PPFIA3, EFHC1, RALGDS, MNMIP1, FLOT1,
IL15RA, LBHD1, VCAN, PAH, SLC2A1, LRRC47, PGAM5, ZNF862, DAB1, IL23R, ZNF30, ARHGAP10, MRPS31, THBS4, NSA2, COG1, TRAF6, UQCR10, H2BC15, CCDC3, EID3, INCENP, UBE3D, PSMC6, ELP1,
PARM1, ORC5, TEP1, MTUS1, RASA1, BRPF1, MNAT1, B9D2, ZFP3, CCDC149, HOXA6, TTLL7, WIPI2, ZNF333, BLZF1, ABHD14B, AARSD1, MANEA, SESTD1, BBC3, EFL1, GHITM, ZNF286A, TMEM170A, PRPF6,
MAP3K10, MYBL1, ZNF142, EPOP, TMBIM1, MAFB, CHD9, PRRC2C, TTC9, TP53INP1, TFPT, CEACAM1, THOC7, RYBP, TTLL3, TIMM13, CKLF, FHIP2B, KSR2, GTF3C4, MIEF2, ARMH4, TIMM22, YTHDC2, EFCAB11,
EXOC6B, TM2D2, ZBTB33, TCF3, XPO7, PRKRA, SAFB, SPEN, ANKRD17, CDH24, RAD51C, PURB, CD274, CSMD3, ASB2, MBTPS1, PAQR4, TTC1, CLASP1, DENND5B, PLIN3, CKAP2L, TOMM34, DNAJC10, REEP3,
TECPR1, NKRF, XRCC2, PLRG1, BTBD9, PDS5A, TNFSF11, B3GALT6, CCDC80, ACAP2, TNKS2, TMED9, SYF2, HNRNPUL1, ARRDC1, LST1, TRIM26, LACC1, LMO4, PTK6, CHMP3, CHRNB2, DGAT2, ADAM9, ZNF320,
PRKN, C22orf23, CHERP, IL40, SMIM19, RBBP7, EP400, NAPEPLD, WWP2, CAPN10, STK10, COIL, UBXN4, CCNT2, G3BP1, NT5DC2, SLC75A1, EZH1, LSM3, THRAP3, DRC9, NLE1, C4orf50, UPK3A, IGLJ5,
QKI, LAS1L, COQ9, SLC22A23, TRAJ19, HSD17B6, SIPA1L3, CHD1, CCDC28A, ANAPC4, DESI2, TTC34, APBB2, CATSPERE, KIFC2, TMEM38A, ZNF146, EBAG9, ZFAND6, ACHE, AVPR2, AGFG1, SLC9A6, C1QTNF6, ISG20,
SLC9A7, IQANK1, EDDM3B, DHX30, ATPAF1, PAK1IP1, SPIN2B, ANKRD23, MDH2, CATSPERD, GTSF1L, VAV2, TBXAS1, TRIM33, CANX, SHISA3, LTBP2, TLCD4, ZFC3H1, PMEL, ZNF202, SMIM15, XTBD1, CBY1, ANLN,
UBR1, AK9, ZNF451, DEF8, OXR1, GPR174, SELENOO, METAP2, SRC, SEPTIN10, ZDHHC13, CCNDBP1, BIRC5, ELMO1, HSF2, STKLD1, IL12RB1, MBTPS2, TPX2, ITGA4, PNISR, MYNN, RPEL1, RUNX3, RNF43,
NUDT6, KPNA6, WBP2, TRAJ45, CFAP54, CCDC157, SLC25A3, DCBLD2, ACBD6, URGCP-MRPS24, IQCE, IFITM3, SRD5A1, C12orf76, BBS1, BLOC1S6, ZNF318, MPZL3, NTPCR, PRAM1, COG4, TAF13, BTRC, HAT1, CCL15,
MLLT1, COX17, BRD10, MTRF1, TP73, SOWAHC, NUP37, TRAJ52, SP100, CCNO, RPS6KB2, RBCK1, PARP9, FBXL22, CD68, SPESP1, CIRSR, PLAAT2, DNAJC13, PCBD2, GLRX, C5orf24, VKORC1L1, MAP4K5, WDR83OS,
PODXL2, ZBP1, LMNTD2, PAQR8, SMAP1, TMEM106B, KCTD11, PFDN6, C14orf93, PSTPIP2, MTX1, EEF1D, SIRT2, EIF4A3, NT5DC3, H2AJ, KATNIP, PARP1, SHLD3, LRRC20, UPP1, GDF5, SDE2, CCDC122, AP1S3,
MARCKS, NUDT17, USE1, L3MBTL3, TRAJ13, MID1IP1, WEE1, HMGN4, RGS9, FBXO5, RBSN, SLC7A7, TNNC2, MMP23B, RPL23, FBXW2, ALKBH3, KLHDC3, CALM2, APOBEC3D, FBXO24, TAS2R30, GPT2, KLF6, TCN2,
PRSS12, CRADD, HDGFL2, TTC39A, TMEM156, SLFN12L, PLCG1, ZBTB24, HGH1, ALG11, ZNF680, SRSF10, TDRD3, CKLF-CMTM1, CSPP1, RHBDF1, INIP, FOXP2, RNPEPL1, C2orf68, APOLD1, ZC3H12D, UBE2K, SERINC5, CCDC13,
TIMM8B, NFYA, N4BP2, ATP6V1F, NEK6, SP140, MAPK8IP2, TMEM265, NOC3L, ANKRD44, CRACD, CWC25, NANS, PITRM1, SEPSECS, ANKRD10, ZNF552, FOXJ2, SLC20A2, PCYOX1L, SYVN1, SLC25A30, ZNF253, H2AC12, MFSD11,
CFAP57, RSPH6A, PARP4, ITPRIPL2, EIF3J, KDM4A, ZC3H15, LNX2, SLC4A7, WDR4, BLNK, ZNF672, OSBPL7, MINPP1, PRR12, ACP2, TKT, LCMT1, OR4D11, NFYB, RAB28, FAM47E, POM121, SP9, SPATS2,
PRR22, KDSR, STK38L, DRC10, SPRYD3, STARD4, ACSL6, U2SURP, TSR1, DUSP14, SNX30, HTR1A, PSMB9, SLC25A34, SFXN4, DIP2B, KIAA0753, KIF26B, FCER2, HIGD2B, ASCC3, TRIP13, KIF13A, RCCD1, KCTD6,
KIAA0586, HMGXB3, PPP2R1A, GATAD2B, DRG1, MRPL13, MSANTD3, BRIX1, MTMR12, OSGEP, TMEM181, TMEM11, DDX31, GEMIN5, NICN1, MMUT, WSB2, TASOR2, CAMSAP1, MKLN1, SLC25A29, STAM2, NABP1, UPP2, PCCB,
GRAMD2B, JAK3, KCNN1, SPATA24, PI4K2B, RBM4B, CNIH4, DENND4A, HESX1, APIP, AURKAIP1, GORASP2, RRP8, TBX21, ZNF611, NOP58, ITGB7, USP27X, PLBD2, RPS6KC1, TIGAR, GPR63, NAP1L4, CILK1, CLPB,
ZNF219, PPP1R14B, ZWILCH, NUDT4B, ZNF438, ATP2A3, HSD17B8, KXD1, ZDHHC7, KANSL1L, CTR9, TCTN1, PRAF2, TNFSF13, RAB40C, SNX1, FAR2, KRABD3, KHDRBS1, MORN5, CAMTA2, LSM1, PIGX, ADPRHL1, SNRPA,
CMPK2, SLC67A1, PRCP, RNF169, IGSF3, BPTF, C6orf62, CYB561, CD1D, PHF12, TSNAX-DISC1, PPIL2, EIF3L, FKBP1A, EIF4ENIF1, NUGGC, XPO1, TMEM82, OAZ3, PLAGL1, CUL3, RBMX2, AFF3, RAPGEF2, HPRT1,
TMED5, MINDY3, PTCD2, RAD17, SERAC1, NUP93, GLI4, TMF1, CD72, RTN4, TMEM63B, NSG2, LRRC37B, NPIPB2, PCLO, RPS2, CCDC197, SMG5, JMY, GHDC, PDZD8, EIF4H, RABGGTB, POLE3, PPP6R3,
FBXW8, FAM227A, PSMD13, NDUFB7, GSDME, TARS2, MSC, ABCF2, FTCDNL1, GCHFR, ZNF266, RALGPS1, LIMA1, ARHGAP19, SFXN2, POU6F2, JAK2, NPPC, CAGE1, MLYCD, MOB3B, MAGOHB, TAF1D, ALPK1, OVCA2,
NOP53, DERL2, FYCO1, ZNF76, FZD2, NPB, VPS53, ZNF334, PCF11, ACOX1, PLAU, UBE2Q2, RBM48, TOX2, ACSS1, ZNF335, ZDHHC4, YBEY, LZTFL1, CCDC194, ZNF2, PRDX1, LMO2, DHX35, PRKD3,
RSL1D1, HSD17B11, UBE2J2, FAM131C, KIF23, LRR1, EXOC8, ATXN1, NBAS, COPB2, ADNP, IKBKB, DCXR, GNPNAT1, ERG28, BASP1, DIMT1, PFKL, CDC26, DNAAF11, RNF187, TRIM32, CEP76, CLK1, MAP2K7,
IBTK, KIAA1143, OLFML3, B4GALT5, KLHL2, PRUNE2, SRRM3, RPA3, PDZD9, NEMP2, OSBPL8, PCNX2, PDCD5, VXN, TWSG1, MYL6B, NPLOC4, TRIM7, HSPA4L, ATP1B3, MLH1, DNASE2, SAMD14, NEUROG2, FZD4,
ABTB2, COX10, SCFD2, STARD6, TRUB2, SSX2IP, SVBP, RHOQ, ZBTB11, SLC22A5, AKR1B1, IFT70B, NR1H2, CHCT1, ENHO, BEND3, KLLN, MTREX, VDR, CLDND1, ECHDC1, EIF2B5, PTRHD1, SMIM13, ZNF844,
MMACHC, GPR107, ZNF843, NME2, DNTTIP1, DTYMK, LRP12, SLC2A6, NDUFS6, VPS29, METTL16, ANKIB1, CLDN23, MGAT5B, CSTF2T, WDR83, CHD4, SNRPG, CAMKMT, GTPBP2, CHD7, HTR2B, ZNF814, YIPF3, POLR1H,
POLM, PRMT3, IGF2BP1, CYS1, ZCRB1, TMEM43, RPS27L, USP3, DNM1L, ANKRD13A, TENM4, NDUFA11, RDH10, TIMM21, B4GALT7, HILPDA, NEK11, FAM133B, SPSB1, TMEM256-PLSCR3, COPS2, XRCC3, ZSCAN20, DNMBP, ATF1,
C6orf136, ST3GAL5, TNFAIP2, CLK2, SAXO6, C20orf96, SLC30A6, NDST2, SPCS3, COPS3, HMGXB4, ARHGAP42, RABIF, ARHGEF11, TRAJ41, TRAJ22, BDP1, SAR1B, POLR1C, NOP56, MTOR, SNX27, SNX22, SSR3, ELK3,
KIAA1328, TTC7A, G0S2, ZBTB47, DNAJC8, ZNF707, SNX8, NF2, NDUFA3, EVL, MLF2, CEP170, FASTKD4, PTBP1, MRPL58, SAMD15, TUT4, DDX18, ARID1A, IGHM, ENTPD5, LCN8, IDI1, TSR2, CXCR3,
EARS2, CNPY4, POLG2, ZKSCAN2, GRIPAP1, MFSD8, MAD2L1BP, POGZ, SLC35B2, MAST1, RMND5A, ETV5, NPRL2, CHMP1B, GLT8D1, XYLT2, MTF2, ZNF217, ARHGAP22, JARID2, ORC6, CEP290, ECI2, TRANK1, SELENOH,
MRPL49, OSM, PIK3CA, FAM222B, CACNB4, MIP, HIF1AN, SNX13, NTS, RFLNA, CCDC97, SC5D, TBC1D20, SMARCA2, MFSD6L, DDX19B, BFSP1, DNAJC11, CORO2A, INTS9, NPPB, CREBL2, USP14, MMRN2, SLC10A7,
TEPSIN, EIF2D, UPF3A, SPOCD1, MEX3A, CBX4, CASP6, DDX41, ZNF274, HIRIP3, RNF225, PRPSAP1, ERO1A, GOLGA7, PLP2, PPP6C, COTL1, IER2, SNRPC, ACTR1B, LCA5, ZNF598, C6orf47, LETM1, TMEM41B,
SIRT5, SLC7A6OS, CEP20, IFT57, KIAA0040, TSLIG1, LIX1L, GPR15LG, HSPA1A, ETHE1, RPL27, AAMDC, DPH5, ALK, PDS5B, CUX1, AIF1, STEEP1, AP3S2, PHF13, DYRK3, SMIM14, ZNF343, MKNK2, DNAAF19,
RRP1B, TFIP11, SLC44A1, PSMB5, ATG4B, POU2AF1, DIXDC1, MCF2L2, BCL2A1, LZTS3, BAMBI, PLXNB2, SUPT20H, TMEM126B, RUVBL2, ADRA2A, RPS6KA1, RPL27A, ANKRD31, MRM2, ISCU, SNAPC3, PLA2G4F, RPS3A, H2AC7,
PTDSS1, IGHMBP2, PIGM, CCT7, BTLA, TLR10, ARHGAP30, CD2BP2, WDR38, LMBRD2, ZNF841, CCNJ, COMMD7, STOX1, SGPP1, H2BC14, RAB11A, KLHL35, ZC3H10, SKAP1, ZNF718, VPS13A, NADK, ENTPD6, ZBTB18,
ZBTB21, CCT3, SGK1, APEH, SUMO2, GARRE1, FNIP1, PHF1, GLB1L, RANGRF, A3GALT2, TNFRSF10B, UFM1, HEY1, RGS2, RNF41, BKGD, LEPR, MIDN, CLIC2, EXO5, MED17, RPS6, STK33, ZC3H11D,
BLVRB, VPS35L, GPX1, ATF7, VCP, ZNF787, CNN2, FBXL20, ABITRAM, OR51D1, PSENEN, CEP295, ZDHHC23, TPST1, ANO8, VTA1, DPY30, MRPL9, ELOA, LIPA, SH3GL1, SMYD2, RASAL3, UNC13D, BCL2L1,
SASH3, ARSA, PFKM, TOR1A, HAUS8, B3GALT4, GSKIP, CYP1B1, CYP26A1, NRG2, RUBCN, MINDY2, PSAP, SDHA, RND2, DDHD2, SERPINB8, CLIP1, YIPF2, CFAP410, ERMP1, DNAJC4, RIC1, TINCR, MS4A1,
ZNF554, SYNGAP1, CENPN, BBS4, APOM, TACC3, RAB10, VAPA, GVQW3, SNRNP70, TMEM160, RNF214, MRPS23, PCDHGA11, STUB1, ZC3H18, TRMT10A, METTL3, GFI1B, MTHFSD, PIH1D2, PTEN, THOC2, PIAS4, CDC25A,
CDIPT, YEATS4, FLVCR1, CTSS, SDHD, LETM2, MTRFR, POLR1G, ZSCAN12, CCNT1, AKR1B15, CNTNAP1, FOS, MRPL36, ZNF721, ACER2, LENG1, ZNF350, TOP2B, PHC3, ANK2, MUL1, PPP1R3E, ZBED8L, CHRNA5,
PLEKHB2, SEC24B, CD109, GAPVD1, SUGT1, DCUN1D3, FIP1L1, PTP4A2, VDAC3, AMACR, VWCE, GYG1, LPAR5, DPF2, CA3, TULP4, MED22, TRIO, NDUFC1, CDC5L, WASF2, ATG101, FBXO46, ACAD9, AOPEP,
BATF, SOWAHB, FAAP100, C3orf62, ZNF19, USP21, BICDL1, ZNF236, SNX29, LRRTM3, ZNF432, LITAFD, ZYX, MTR, AGBL2, CC2D2B, MEI1, ACAA2, CHURC1, NCBP2, ACSF3, KPTN, LRRC40, RFT1, CARD8,
MRPL22, BRD8, TIMM10B, COPS7B, DERL1, RPS7, ESAM, TTLL9, MSH5, PSIP1, YPEL2, TSLIG3A, UVSSA, IPO13, PJA2, PPY, SYNGR4, ACTR3B, EPHA3, IVNS1ABP, HARS2, VPS72, CLCN2, PKDCC, THAP7,
GPR84, DCPS, CEP162, CDC42SE2, ATP6V1H, TMEM120B, MATCAP2, IKZF5, SMC2, CDK7, SCP2, C3orf80, BCO2, PREX1, FOXRED1, KCNH8, TSSK6, WDR54, G2E3, FZD5, TNPO2, SENP6, PLXNA3, PIGH, CNNM3,
UTP4, VRK1, ZNF436, GMPPB, MCPH1, HARS1, ARMCX6, MRTFA, TRMT61B, C1orf50, UNC45A, DIO1, GPR176, LINC02898, RPS24, APOBEC3B, UBA2, DDA1, CPT1B, ZNF646, TRIM59, PCMT1, C12orf60, TBL3, TNNT3,
CEP19, DVL3, VIPAS39, TRAPPC10, NKAIN4, LMAN2L, PLEKHA7, SMIM26, ZNF670-ZNF695, NXT2, SURF1, TIMM23B, ZNF445, UTP25, NUTF2, SPATA4, MICU2, PEX2, GRIN3B, CCDC88B, TRMT44, CD58, ASL, ZMAT5, RPL38,
CPD, TMEM186, FBH1, LCORL, ANXA1, ATAD2B, NDUFAF6, TRIAP1, AURKB, ZNF197, DEPDC1B, ATXN2, ZNF181, ZNF629, SHISAL2A, SFI1, RNF151, HSPG2, WFDC3, ZNF510, EIF3F, MCMBP, TBC1D9, OR51B5, FUZ,
CIB2, PIP5K1B, FADD, KMT2C, ANP32E, FBXW4, RIOK2, CAPN12, PCDH1, GXYLT2, SEC22C, DDX55, ZNF506, ZNF45, HECTD3, RRN3, RBM12B, THAP2, NKAP, KCNK7, DMTF1, FARS2, BABAM1, NEDD4, ZDHHC8,
ZFYVE27, HSD11B1L, PAQR6, AJM1, CCR7, ZNF154, NUDT16, INTS6L, FAM120B, NRF1, OTULIN, PSMC3, TRAK1, SF3B3, POP1, FKBP8, MFNG, ELP5, HERC4, TTL, AMDHD1, RPTOR, DAGLB, CPO, YIPF1,
TNFRSF12A, DIAPH1, NSMCE4A, TEX52, MAP2K5, DISP3, TNIP3, GART, SLC16A1, FMC1, INPP5B, ZNF671, ALDOC, TMSB4X, LSS, SSH1, ZFAT, UBXN6, PSME3, GMFG, GCSAM, DCTN1, TRIM62, DHDH, RNF2,
METTL21A, ENOSF1, ATP5MF, KLHDC2, ADA, C9orf78, PTK2B, TIPE2, CYP1A1, NTRK1, TRAJ20, MANBA, DIAPH2, RALGAPA2, NMI, STUM, B3GNT7, PCGF2, PNO1, TM7SF2, DPH7, SOD2, BTBD18, ESPL1, DRC8,
GNL2, RNF139, FAM168A, P4HA1, CLCC1, CNOT9, COPS5, ZNF165, ZNF284, C19orf44, RBM14, SPRED2, JADE1, ANKRD13C, SRSF3, GALNT4, SASS6, XYLB, NR1I2, PATL2, PITHD1, LHB, WDR25, MTLN, ZNF148,
POU2F3, PPP2R3C, LNX1, PROSER1, ZNF37A, FOSL1, ZNF44, KLK10, TRIM25, EEA1, C2CD5, SLC15A3, ZNF708, ARIH2, ZFYVE26, SYNCRIP, ANAPC16, FBF1, LYRM4, IKBIP, UBXN2A, PPP2R5B, DHX16, TMEM135, ENO3,
ZSCAN25, APOBR, MS4A7, PSMD14, FRRS1, TRPM7, ACTB, ARL3, ABR, HAP1, ZNF639, SLC16A11, SCO2, RNASEK-C17orf49, TBC1D12, HACD3, WDFY2, MAPK9, SPAG7, TRA2B, IL10RB, NHERF1, FAM114A2, C5orf52, ZNF763,
GABARAPL1, NME3, ZRSR2, ZSWIM5, ARHGAP25, JMJD6, TFB1M, ZNF564, SACK1D, BCL11A, CEP250, ING3, TMEM101, RASGRP1, PPFIA1, LAMC1, MGMT, CLASRP, CRAT, EOLA1, LRP11, R3HDM1, RAB6A, POGLUT2, SAMD9L,
HMGCL, GINS1, LDLRAP1, SGO2, PLSCR3, RHAG, BLTP2, BAG4, GDI2, TMX2, ZNF649, CEP78, FYN, NIT2, ZFP36L1, USP10, DTX4, TMEM243, RNASET2, SMAD6, ZSCAN23, ANAPC7, IST1, NAB2, IRX5,
TG, KAT2A, DDX49, CACNB1, MMP24OS, HDAC4, FSAF1, LAMTOR5, GAK, CAPN7, EGR3, H2AC1, INTS14, PRIMPOL, HMGA1, TMEM179B, C14orf119, CCDC177, LPCAT1, WDR44, MRPS22, MYO1F, USP4, OFD1, SCFD1,
TXNDC9, LRCH1, ZNF331, RAC1, SLC35F2, PTPRD, WDPCP, TCAF1, FIMP1, CYP4V2, PAFAH1B2, SH2D4B, ZFX, IL4R, PIGT, GPAT4, TRAJ61, MMADHC, GPBP1, GPATCH2, WDR45B, NDC80, SRRM5, ZFP37, CYB5D1,
FBXW5, SKA1, BGLAP, PEX13, RRBP1, YOD1, POLR2L, RTL8A, EPM2AIP1, JAK1, LTA, POLA1, BARHL1, PPIL4, ZNF484, DENND3, FEN1, RTEL1, WIF1, UBE4B, BAK1, LUC7L2, DTX3, TXNL1, LATS2,
TNNI2, CMTM3, ZNF772, TMED8, MAP4K2, SMG6, LRP10, EXTL2, SPAG16, TCF7, NOC4L, ATP13A2, MED4, MCM4, ZNF117, N4BP2L1, ROMO1, NUP43, VPS45, WDR93, PPP1R37, ITGA7, DGUOK, ZNF175, MARVELD2,
ARL11, CNR1, PAPSS1, MOAP1, POC1B-GALNT4, EIF2S2, GLO1, E2F2, MTERF2, PPFIBP2, SETD9, KAT6B, IMPDH2, SCD5, CHIC1, MAK16, ATG7, DDX39B, TBC1D8B, BIVM, LNPEP, GSPT2, H6PD, RAF1, TLCD3B,
RECQL5, RUSC1, PHRF1, OR13G1, MRPS17, ZNF747, SUPT4H1, GLT8D2, SDF2, SLC37A2, PTPRK, ZC3HAV1, B3GAT3, MED9, IL27RA, ASMTL, MORN4, CCNC, MTMR10, TBC1D30, EIF4EBP2, RBAK, CTC1, ARHGEF18, KMT2E,
RNASEH1, SETD1A, FANCI, INSYN2B, GSTA4, LRRK1, PUM3, DDOST, GARNL3, ASXL2, CCDC150, NRROS, TIGD6, ADAM19, IFT20, PWWP2A, NFS1, AGTPBP1, NPC1, YY1AP1, FDPS, RGS6, KANK1, NCBP1, F2RL3,
MAOA, PPP2R2A, ZBTB48, TMEM245, DCUN1D4, SLC66A1, CAD, CDKN1B, SEMA6A, AP3D1, FNTB, STT3A, SCO1, USP49, CEP72, PIGZ, HTD2, KIAA1549L, NCOA4, HSD3B7, GLRX3, LRRC46, PRDM15, TELO2, CS,
ADRB1, BFAR, SESN3, SLC7A11, PRMT9, ELAPOR2, ZNF35, BET1L, ABHD10, GLTP, SEC23A, RBM47, PCDHGB7, RIMS3, GALM, ADAMTSL4, NEK5, EHD4, IQCC, GSDMB, PNPLA6, AGL, EIF1AD, BCAS2, SUSD6,
TEX261, POLR1E, PPP2R5D, CHTF8, MAPK8IP3, ANKHD1-EIF4EBP3, TACSTD2, NOL9, ELK1, PRKRIP1, SUCO, COLGALT1, TRAF5, ST13, FAM78A, TMEM14A, ITGAV, NDUFA1, AGER, PGRMC1, ZNF740, IRF2BP2, INPP5A, WDR37, ZNF33B,
PMAIP1, KDM1B, PKM, CD22, PPP2R3B, TMA7, FDX2, DCTN5, SLC60A2, HSPA5, KATNA1, IGF1R, PTPN18, ZNF26, TCOF1, GPR15, TRDMT1, PSKH1, GIPC2, ESPN, RTCA, PPM1K, DNAI4, GGPS1, PELP1,
SERGEF, NUDT22, MFSD1, PBXIP1, C16orf54, SMO, PNPLA1, TJP3, SPTSSA, UBXN7, BICD1, ZNF354B, ASDURF, B3GNT2, AEN, TRAJ33, NYAP1, ARSB, FAM161B, SDHB, CENPI, TOP1, RAB5C, MAP3K14, RAB12,
ESYT1, ELOVL1, PROCA1, PSMD4, ZNF326, MALT1, EML6, ACTR3, HNRNPA0, COX16, DYNC2I1, CDH22, CMYA5, FAM221A, TMEM165, KIF4A, COLGALT2, AXIN1, MRFAP1L1, CEP89, APBB3, IL6R, STRN4, ARMCX4, NME1,
OTUD3, NMNAT1, SCAMP5, RPL36A, CBX1, EMID1, ALDOA, SHPRH, DAZAP1, SLC14A1, AURKA, KDM2A, PIK3R2, EXOSC6, ORMDL3, RGMB, IRAK4, GSTO2, GFPT1, RASGRP4, KCTD21, AP2A1, STARD3NL, SPN, RBM26,
TRIP10, MREG, BAHCC1, LETMD1, CFAP20DC, BEND6, F11R, MINK1, SLC25A15, ITGB1BP1, KAT6A, PLEKHA2, ZFTRAF1, GRK3, SREK1IP1, UBXN11, CAVIN3, CYB561D1, GNL1, ITSN1, PPP2R5E, MPLKIP, GOLIM4, CXorf38, GRID1,
DLAT, YKT6, TRAJ56, TSHZ1, DENND2B, P2RY11, NAA15, NANP, CDT1, DYRK2, ATP6V0A2, ZNF84, DUSP12, GOLT1B, AMPD2, SLC25A13, SLC20A1, KLHL7, SOWAHD, AQP6, UNK, ZSWIM3, ETS1, ZDHHC2, SDHAF4,
CISD2, CIMIP5, AP5S1, CBX6, SULT6B1, SLC35E3, GRN, DNAAF3, TUBA4B, IGLJ3, SELL, SESN1, USP24, ISG15, ILKAP, RPS6KB1, LRRC36, CDCA4, EID2, ZNF597, THYN1, RAB2B, FBXW9, TMEM254, PCSK4,
CPAMD8, SLC25A4, SLC25A12, TMEM68, EMC9, CBX5, SRP54, TRAJ47, SERINC1, NOD1, UBE2L5, UCKL1, TRBV29-1, UBE2Z, MYO15A, ATP6V1C1, GON7, MYO1D, MBLAC1, MRPS25, URM1, SFT2D1, RIGI, ZFPM1, RPA1,
NPDC1, KANTR, ELL2, UQCC6, ZC3H11A, RAB18, YAE1, PCED1A, ZNF267, COQ5, SDF4, ARL5B, IFT56, PCBP2, KMT2D, RAB13, WAPL, CCL4, ADM5, SETD6, R3HDM4, HEXIM1, PKMYT1, NCBP3, TLR7,
WDR35, STX6, NOXO1, TARBP2, CD160, BORCS7, ORC3, DDR2, SLC5A3, ISOC1, CXXC4, AFMID, ARL16, ARID2, RAB24, UBE2S, PIN4, FAM151B, MKRN2OS, PDCD1, COXFA4, ABCE1, TCL1A, CEBPZ, BRD2,
RSAD1, FBXL9P, LFNG, UBE2L6, PAWR, FRS3, WNT2B, CR2, RAPGEF1, REXO2, FXYD7, IFNLR1, MTHFD1, MEAF6, TOMM6, RIPOR2, TAF15, NUMA1, TES, FCSK, LPIN3, FCHSD2, STXBP2, PTDSS2, FLCN,
LEPROTL1, ADGRG5, RBM10, TBC1D4, CCNF, ODF2L, SLC31A1, GPKOW, HABP4, AJAP1, ILF2, ZNF321P, PRRG2, MRGBP, TRAV41, RIPOR1, DHFR2, FDXR, IFT70A, TIMP1, XKR6, ESPNL, KLF7, ITFG2, FECH,
ZNF174, TXLNB, TXNDC17, TSR3, ZNF513, ZFP91-CNTF, OXSR1, ZNF275, AKIRIN2, TXNDC11, SON, PGBD5, MGRN1, ATP6V1E1, MYO5B, FDX1, PPP4R1, PYM1, GRM8, PIGB, LIN37, OS9, NEDD9, CELF5, PXN,
NDUFAF4, CCDC174, AKAP3, CDC25C, TMEM150A, ZKSCAN5, ANO9, KTI12, METTL23, UBE2G2, RNASEH2A, PARS2, COX18, SYMPK, WDR46, AK7, SKIC2, AKAP17A, LCOR, KHSRP, KLHL11, HNRNPA1, SERP1, POLR2K, STK11IP,
C16orf86, PCYT2, CADM4, NAA20, B4GALT2, TSNARE1, NIPSNAP1, EIF4A1, DHX34, TOX4, KDM6A, FAM110A, TAF2, NUCKS1, PSME4, LTO1, RABGAP1, ZEB2, CFAP298, XK, THUMPD1, AP2B1, ANKRA2, RNF141, ZSCAN30,
NBEAL2, TPGS1, MUS81, SEM1, CALCOCO1, SGF29, MBOAT7, TRAPPC2B, PGAP2, H2AC4, KCNH5, FAAP24, PPP1R8, RNF166, TUBGCP3, TTC17, SGCZ, BRSK1, ZNF8, CCDC85B, PANK4, ADPRS, CAB39L, SLC27A2, ELP2
